Organism: Homo sapiens
Source: Enrichr library DepMap CRISPR GeneDependency CellLines 2023
Set type: genes whose CRISPR knockout reduces the fitness of a cancer cell line
Resource: https://depmap.org/

Genes (550):
ZNHIT1, CERS2, RBM12, FBXL6, TCEA1, KIAA1143, GGT1, EIF5B, CDH1, TMT1A, PRRC2A, KLF16, WDR48, BRMS1, C9orf78, CNOT2, ATMIN, RHOA, RELA, INTS10, C18ORF21, BCAR1, UBC, LGALS9B, TMEM276,
GOLGA8M, ANAPC13, MED25, TMX2, OR1D5, WAPL, ZRANB2, KRT31, IGF2BP2, NDE1, HAPLN2, CARM1, LGALS9, FAM168A, NDUFA1, DOCK5, HNF1B, RBM33, AARS2, BTAF1, PRAMEF18, PCNX3, HSP90AB1, STARD7, DLG5,
DPM2, SPMAP1, ARHGEF7, CHRAC1, SLC2A1, KLF5, SHISA5, KRTAP4-9, MYBL2, SNRPD3, ITGAV, ATXN7L3, PSMG1, RPS2, CDC42SE1, SGPP1, DNAJA1, HNRNPA1L2, POLR1G, CNOT7, EXOC2, KRTAP10-9, GON4L, DDN, NDUFA8,
SCG5, ACSL3, GPATCH1, MLX, NCOA4, TEFM, GLRX3, VTI1B, LSM12, TWF1, CS, ADAT2, TIPRL, BSCL2, LIAS, TAF13, MED7, YEATS2, CDK5RAP3, CSDE1, FAF2, JTB, KRTAP10-1, PRKAR2A, BRAT1,
MED10, SETDB1, NDUFB11, GART, UBE2K, KAT7, TFPT, FAM50A, TCERG1, IGF1R, RPS10, INS, CABIN1, ZNF644, TSC2, HSD17B4, BRI3, PTTG1, TBL1XR1, RSRC2, ZNF638, XRCC2, NDUFAF3, TSGA10IP, EEF1A1,
PIK3CA, STAT5A, STX4, RASA4, ZNF273, USE1, DHX29, EFR3A, KDM5A, RFK, EIF3L, ZFR, DPM3, SETD2, ABHD17A, C16orf90, CCDC12, TOX4, PEX6, MAP3K11, KRTAP21-1, PIK3R4, SNRNP48, PARVA, FERMT1,
EIF1AY, VPS36, KRAS, MZT2B, FAM91A1, SLC7A5, SCNM1, LENG1, CNN2, SOX9, ZC3H13, NME2, GSDMA, AGO2, KRT8, DPH2, IGLON5, FBXL18, ISCA1, NSMCE2, ACTR5, ZNF716, EXOC8, SHLD2, UBE2H,
KIAA2013, KNTC1, RCC2, ATP5ME, SDHAF2, RPL36A, C1QBP, PPY, MSL1, CASC3, NDUFS2, LEMD2, YTHDF2, SLC3A2, CENPP, RSPH9, GNAQ, EPOP, ZFC3H1, KMT5B, C1orf122, MGAT1, NACA2, PHF12, PRCC,
MTCH2, ZC3H3, CMC1, SIGLEC11, LARP4, KMT2D, ZFP36L1, TKT, SFTA2, DNAJB12, DROSHA, PTK2, GRK2, GRAP, AHCYL1, TRMT6, MICOS10, DPH6, SLC25A38, CNPY2, RNASEH2A, DPCD, YWHAZ, TPRKB, CKS2,
ARPP19, BARD1, IST1, NFRKB, SOX10, MGAT2, SLC35G3, PKN2, ASH2L, ADH5, PEX10, NR2C2AP, MARK2, SPRR1B, UBA5, RPL23A, NPM1, GZMH, CCNT1, THRAP3, ZNF285, INTS4, ATP5MC2, SHC1, MIX23,
WDR73, LAGE3, OR4D10, COX18, CDCA2, HSF1, ATP5MC1, MYG1, SUMO2, GCN1, IDH3A, WDR70, NSMCE1, SCRT1, CTAGE9, MPPE1, UCHL5, METTL1, SP1, YPEL1, LLPH, LST1, FH, UBA6, RTN3,
EIF3K, PDE12, DPY19L2, GOLGA8R, KIF22, SIVA1, JKAMP, POLR2M, NPEPPS, CNOT9, TSC22D2, SLC25A18, SLC39A10, RPL6, KMT2A, RPL21, AGAP9, IFITM2, HEMK2, TMEM167A, ZNF91, TADA2A, TRAF2, NSMCE4A, ALG10B,
PC, HNRNPA1, ACOX1, KPNA2, FBXO11, MORF4L1, CDK6, UBR5, VEZT, BLTP2, MARCHF5, ATXN10, PGM3, NDUFA5, ADSS2, UFC1, SPAG5, RAF1, LCE1F, KIFBP, PHF23, HIKESHI, NDUFB8, ARL4D, ATAD5,
CHCHD3, KCNJ9, SPINT1, NUDT16L1, RRAGA, MPRIP, VOPP1, RANBP1, POTEF, SMS, STT3A, ELOF1, POGZ, CHTOP, COCH, PEX13, RAB10, CDC25A, NDUFA9, CXXC1, ICE2, PTMS, MED24, ZBTB7A, ID2,
ENSA, KATNB1, NDUFB1, RMI2, ZNF622, UCN, SRRM2, METTL15, PIH1D1, DDRGK1, OR4C46, SUPT3H, TECR, MED15, ABCD1, ALX3, COQ2, FGFR1OP2, NCKAP1, CHTF8, SLC38A2, CACYBP, INTS15, RRN3, CYC1,
POM121, NDUFB4, RBM10, TBC1D28, KDM8, PTGES3, OLA1, CITED4, GMNN, BRAP, NAA35, SCYL1, NDUFA13, PIGH, DNAAF5, GPI, USP18, UAP1, MXRA7, SLC12A7, COIL, FPGS, UBIAD1, BAP1, TM7SF2,
H2BC18, LCE2C, TCF7, PMM2, MAPRE1, KRTAP4-4, BOD1L1, AP3B1, EGFR, CRYGD, EHMT1, TACC3, GATAD2A, INO80C, ZNF217, ATP5MG, ZFX, SPTSSA, DDA1, RAB5C, SINHCAF, RPL7L1, DTD2, PLEKHM1, RABIF,
PLEK2, UBE2V1, GPIHBP1, RBM4B, FOSL1, HMGN1, KRTAP17-1, ZNF676, GPR137, FCGR1A, CWC25, B3GNT2, DUXA, NUP58, SLC31A1, RNASEH2C, DPY30, VPS4A, RPL35A, GPATCH8, PYURF, WAC, TUBE1, SMG1, ILK,
LENG8, UGP2, BRCA2, POLQ, INTS13, STAMBP, ZC3H4, CCNT2, EHMT2, AGR2, DHX35, LAMTOR4, SOCS5, RBM15, NSUN4, MED19, KRTAP4-8, DRG1, PNKP, TAF11, RND1, MBTD1, POLR3D, NRBF2, RGP1,
METTL17, GOLGA8N, UFM1, COASY, THAP5, PITRM1, LGALS7B, TSLIG3B, NXT1, USP1, APH1A, C17orf58, BCAP31, LCE1B, UBE2Z, SERF2, SLC7A1, ATP13A1, CACNB3, ASB16, TUBB4B, BIRC6, CLN6, IMPDH2, UFL1,
MRPL24, EDC4, FBLIM1, PPCS, TMEM230, FLII, GML, DNAJB6, RPL13A, CEPT1, MEAF6, STXBP3, BRD2, NUP35, RAB6A, WWTR1, RPL41, TEN1, RBM18, TRAPPC2L, INTS14, WARS2, HEATR3, RPL15, ANKRD36,
BNIP2, HIGD2A, ADAT3, WDR36, VCL, FOXO3, UQCC3, PTBP1, PSENEN, FOXO3B, DRAP1, LRRC37A3, VEZF1, RPSA, FAM204A, ZZZ3, NASP, GCSH, RABL2A, TMSB10, C1D, GLMN, RHPN1, COX6B1, PEX1

Set: Panc 08.13
